PMC9538974-JCB 202111137 TableS3.xlsx-AD16 EX527 Up Genes GO BP-Unnamed 46
Homo sapiens, Enrichr library Rummagene signatures

Study: PMC9538974
Set type: gene sets mined from supplementary tables of open-access papers
Resource: https://rummagene.com/

Labelled up (17):
- STAT3 (signal transducer and activator of transcription 3)
- PDGFC (platelet derived growth factor C)
- TIMP3 (TIMP metallopeptidase inhibitor 3)
- DAB2 (DAB adaptor protein 2)
- MTSS2 (MTSS I-BAR domain containing 2)
- ENPP1 (ectonucleotide pyrophosphatase/phosphodiesterase 1)
- IRS1 (insulin receptor substrate 1)
- ATP6V1C1 (ATPase H+ transporting V1 subunit C1)
- FN1 (fibronectin 1)
- NOTCH2 (notch receptor 2)
- BMP6 (bone morphogenetic protein 6)
- ABCA2 (ATP binding cassette subfamily A member 2)
- THRA (thyroid hormone receptor alpha)
- PLXNA3 (plexin A3)
- AGL (amylo-alpha-1,6-glucosidase and 4-alpha-glucanotransferase)
- SMARCA4 (SWI/SNF related BAF chromatin remodeling complex subunit ATPase 4)
- THRB (thyroid hormone receptor beta)
